Organism: Homo sapiens
Source: Gene Ontology annotations
Aspect: biological process
Evidence codes: IEA electronic annotation; IEP expression pattern; ISS sequence or structural similarity

Genes annotated directly (7):
- BASP1 (brain abundant membrane attached signal protein 1): involved in, ISS
- OSR1 (odd-skipped related transcription factor 1): involved in, ISS; IEA
- PAX2 (paired box 2): involved in, ISS
- PKD2 (polycystin 2, transient receptor potential cation channel): involved in, IEP PMID:11891195
- SIX1 (SIX homeobox 1): involved in, ISS; IEA
- SIX4 (SIX homeobox 4): involved in, ISS; IEA
- WT1 (WT1 transcription factor): involved in, ISS

Further genes annotated to more specific terms (6):
- BMP7 (bone morphogenetic protein 7)
- SHH (sonic hedgehog signaling molecule)
- SMAD4 (SMAD family member 4)
- STAT1 (signal transducer and activator of transcription 1)
- TCF21 (transcription factor 21)
- WNT4 (Wnt family member 4)

GO term: metanephric mesenchyme development
The biological process whose specific outcome is the progression of a metanephric mesenchyme from an initial condition to its mature state. This process begins with the formation of metanephric mesenchyme and ends with the mature structure. Metanephric mesenchyme is the tissue made up of loosely connected mesenchymal cells in the metanephros.
Identifier: GO:0072075
Parent terms: is a kidney mesenchyme development; part of metanephros development
Child terms with annotated genes: metanephric mesenchyme morphogenesis (3); metanephric mesenchymal cell proliferation involved in metanephros development (3); metanephric mesenchymal cell differentiation (5); metanephric cap development (1)
